# protein homotetramerization

Organism: Homo sapiens
Source: Harmonizome dataset GO Biological Process Annotations 2025
Set type: biological process
Association: gene-biological process associations from curated gene annotations
Measurement: association by literature curation

The formation of a protein homotetramer, a macromolecular structure consisting of four noncovalently associated identical subunits. (Gene Ontology, GO_0051289)

Genes (60):
- ACACA (acetyl-CoA carboxylase alpha)
- ACACB (acetyl-CoA carboxylase beta)
- ACOT13 (acyl-CoA thioesterase 13)
- ALDH1A2 (aldehyde dehydrogenase 1 family member A2)
- ALDH1A3 (aldehyde dehydrogenase 1 family member A3)
- ALDH9A1 (aldehyde dehydrogenase 9 family member A1)
- APIP (APAF1 interacting protein)
- APPL2 (adaptor protein, phosphotyrosine interacting with PH domain and leucine zipper 2)
- AQP10 (aquaporin 10)
- AQP2 (aquaporin 2)
- AQP4 (aquaporin 4)
- AQP5 (aquaporin 5)
- B2M (beta-2-microglobulin)
- CBR4 (carbonyl reductase 4)
- CBY1 (chibby 1, beta catenin antagonist)
- CRYZ (crystallin zeta)
- DEFA5 (defensin alpha 5)
- DNM1 (dynamin 1)
- GBP5 (guanylate binding protein 5)
- GLS2 (glutaminase 2)
- GNMT (glycine N-methyltransferase)
- GOLGA2 (golgin A2)
- GRIA3 (glutamate ionotropic receptor AMPA type subunit 3)
- HCN1 (hyperpolarization activated cyclic nucleotide gated potassium channel 1)
- HPRT1 (hypoxanthine phosphoribosyltransferase 1)
- HSD17B10 (hydroxysteroid 17-beta dehydrogenase 10)
- ITPR1 (inositol 1,4,5-trisphosphate receptor type 1)
- ITPR3 (inositol 1,4,5-trisphosphate receptor type 3)
- KCNJ12 (potassium inwardly rectifying channel subfamily J member 12)
- KCNJ2 (potassium inwardly rectifying channel subfamily J member 2)
- KCNN4 (potassium calcium-activated channel subfamily N member 4)
- KCNT1 (potassium sodium-activated channel subfamily T member 1)
- KIF25 (kinesin family member 25)
- LOC112694756 (uncharaterized LOC112694756)
- MAT1A (methionine adenosyltransferase 1A)
- MCOLN1 (mucolipin TRP cation channel 1)
- OSBPL2 (oxysterol binding protein like 2)
- PCDHB16 (protocadherin beta 16)
- PKD2L1 (polycystin 2 like 1, transient receptor potential cation channel)
- PRKD2 (protein kinase D2)
- RYR1 (ryanodine receptor 1)
- RYR3 (ryanodine receptor 3)
- SAMHD1 (SAM and HD domain containing deoxynucleoside triphosphate triphosphohydrolase 1)
- SHMT1 (serine hydroxymethyltransferase 1)
- SHMT2 (serine hydroxymethyltransferase 2)
- SOD2 (superoxide dismutase 2)
- SSBP1 (single stranded DNA binding protein 1)
- SYCP1 (synaptonemal complex protein 1)
- TDO2 (tryptophan 2,3-dioxygenase)
- THG1L (tRNA-histidine guanylyltransferase 1 like)
- TK1 (thymidine kinase 1)
- TRPA1 (transient receptor potential cation channel subfamily A member 1)
- TRPM2 (transient receptor potential cation channel subfamily M member 2)
- TRPM3 (transient receptor potential cation channel subfamily M member 3)
- TRPM4 (transient receptor potential cation channel subfamily M member 4)
- TRPV1 (transient receptor potential cation channel subfamily V member 1)
- TRPV5 (transient receptor potential cation channel subfamily V member 5)
- UPB1 (beta-ureidopropionase 1)
- USP21 (ubiquitin specific peptidase 21)
- VSIG2 (V-set and immunoglobulin domain containing 2)

Link: http://amigo.geneontology.org/amigo/term/GO:0051289
